# FTSJ1

Organism: Homo sapiens
Source: miEAA, miRTarBase mature

microRNAs (4):
hsa-miR-1-3p, hsa-miR-124-3p, hsa-miR-92a-3p, hsa-miR-30c-1-3p
